microRNA set: RP11-160E2.6
Species: Homo sapiens
Database: miEAA, NPInter precursor

microRNAs (4):
- hsa-mir-1303
- hsa-mir-3960
- hsa-mir-1305
- hsa-mir-4651
